ZNF689 (zinc finger protein 689)
Homo sapiens, ChEA3 tissue library, circulatory

Content: genes co-expressed with the factor in samples of this tissue

Co-expressed genes (300):
RPP38, NUFIP1, ANXA2R, CCT6A2P, RP1-22N22.1, TMCO2, PIP4P1, IQCH, APOC4, SCNM1, ANGPT4, RP11-162A23.5, CH507-9B2.1, MRPS31P4, UGT2B15, AL360294.1, TSGA13, IGHVII-28-2, NPM1P22, RP11-134K1.2, NAP1L6P, SAP30BP, DAPL1, UBE2L4, RPS12P23,
RPL12P10, SLFN14, RPL23AP53, MSNP1, ZIM3, TOE1, AMY1B, BCS1L, RP11-701I24.1, CH17-270A2.2, RP11-889L3.4, RPL9P2, C12orf43, RGS14, RPL21P18, MRPL57, RP11-77O7.1, RP11-448G4.2, IMMP1LP2, GRPEL1, POC5, BMS1P16, ENPP3, GON7, RPF1,
CTD-2349P21.1, PANK4, CCDC77, RP11-255H23.2, ADGRG4, RPL23AP58, SLC2A8, SCML2, AMY1A, ZNF821, CABLES2, DDX20, RBM8B, NCBP2AS2, ADAD2, RHCE, RP11-597G23.1, SLC25A41, NPM1P42, NOP58, IARS2P1, MTERF3, RPSAP74, PGP, ELP5,
ADA, RP11-507K13.4, GEMIN7, RP5-994D16.12, RP11-262D11.2, RP11-428J1.2, ABT1, DPP10, RPS15P5, RINT1, RP11-80H18.3, MRPL2, RP11-294O2.1, RP11-39C10.1, RP9P, AC079250.1, IP6K2, ZNF57, PLA2G4E, RP11-805L22.2, THOC6, RBM8A, QRICH1, RP11-446E24.4, SHLD2P1,
GZMM, PSMC4, RP11-550C4.4, RPL8P2, RP11-983G14.3, LTB, RP13-585F24.1, NOC2LP1, ITIH1, AC005517.3, ZNF34, RPL21P1, ATP5MGP4, KIF9, SMIM1, RP11-577H5.1, CHRNE, RP11-175P13.3, RPL23AP75, FBXL12, MON1A, RP1-228H13.1, LRRFIP1P1, ELAVL2, RPS23P7,
IGSF22, BUD13, GPR141, C1orf50, EEF1B2P1, VMA22, RPL14P3, RPL10P15, SP2, RAPSN, RP11-77K12.7, ILF2, UBL7, KRTCAP3, FAM209B, YEATS4, RPS8P10, CYP2D7, TTC27, KCNN1, COX6B2, MISFA, CYB561D2, RP1-217P22.2, RPL21P17,
ZNF165, EEF1B2P2, TRGV3, MYL11, ABHD17AP3, TRAV12-3, CRIP1P4, HSD17B7P2, RP11-502F1.2, LGALS2, RPL21P67, RFPL2, IPMKP1, FXYD7, GRM4, RP3-323K23.3, EIF1P4, ELOCP32, RPL38P4, H2BW2, FBXL15, TRGV2, CH17-262O2.2, OR5K2, KRT18P59,
RP11-307O1.1, AB019441.29, RAD1P2, RP11-490K7.4, STX4, COX4I1P2, TRAV13-1, RP11-640N20.1, RP11-454H13.1, RP11-1099M24.8, TRAV26-1, RPL7AP12, RPS29P13, RP11-328L11.1, TFPT, BCRP3, SUMO1P1, IL27, AC254995.1, TRBV14, RPL18AP16, TNFRSF18, AC208162.1, AC225828.1, AC254847.1,
AC087651.2, ZNF304, RP11-654E17.2, RPL30P1, DEPDC5, TRAJ26, APOOP5, RPL24P2, FAAH2, RP11-537I16.2, CLECL1, HPCAL4, KB-1410C5.4, OFD1P13Y, CTB-88F18.3, RP11-767N6.2, CCNT2P1, PABPC1P5, CTD-2017D15.1, H2BW1, RP11-161H23.8, QTGAL, RP11-267J23.1, CEACAM21, PIWIL3,
RP11-511B7.1, AC010150.1, RP11-425L10.1, XXBAC-BCX105G6.12, SULT2B1, DDX31, TRAJ53, KRASP1, AC011816.1, RP11-496H1.1, CTD-3141N22.1, TBCAP3, RP4-612B18.3, RP11-187E13.3, PINX1, POP7, CXorf65, RP11-164N20.2, EIF1P5, DMBT1L1, IGSF1, RP3-403A15.1, TRAF6P1, RP11-497K15.1, TTC4,
AF277315.13, NIPA2P2, MED10, ATP13A5, NAP1L4P1, RP11-478C6.4, YWHAZP2, AP000347.4, AKR1C7P, PRPF31, RP3-437C15.1, CD1C, RP11-214N15.5, IPO7P1, CYCSP55, RP11-356M17.1, AC073551.1, DSG3, HIF1AP1, CTR9, NPM1P12, OR10AE3P, AC105052.1, SF3B2, RP11-209A2.1,
RPL7P6, PABPC1P3, HSP90AB7P, PITPNA, NPC1L1, RABIF, C2orf76, AC090154.1, RP9, RP11-344N17.11, TJAP1, RPS26P34, CCDC51, RP11-753C18.8, RP11-262M14.2, HMGB1P10, THAP7, AP000344.4, CTSG, NPIPA3, IL23R, EMG1, CCL15, PSME2P2, TIMM17BP1
